# new mitotic spindle pole body

Organism: Homo sapiens
Source: Harmonizome dataset COMPARTMENTS Text-mining Protein Localization Evidence Scores
Set type: cellular component
Association: protein-cellular component associations from automated text-mining of biomedical literature
Measurement: association by text-mining

The spindle pole body that is formed by spindle pole body duplication, and to which proteins involved in mitotic exit signaling (for example, the septation initiation network in fission yeast) localize. (Gene Ontology, GO_0071958)

Genes (9):
SFI1 TUBGCP2 AMT CDC37 CDC14A INCENP GHRL AURKB PLK1
